Organism: Homo sapiens
Source: Gene Ontology annotations
Aspect: biological process
Evidence codes: IBA biological aspect of ancestor; IDA direct assay; IEA electronic annotation; IMP mutant phenotype; ISS sequence or structural similarity

Genes annotated directly (34):
- BTRC (beta-transducin repeat containing E3 ubiquitin protein ligase): involved in, IDA PMID:38225265
- CBL (Cbl proto-oncogene): involved in, IDA PMID:40101708; IEA
- CBLB (Cbl proto-oncogene B): involved in, IDA PMID:40101708; IEA
- CD160 (CD160 molecule): involved in, IDA PMID:18193050
- CD274 (CD274 molecule): involved in, IDA (part of negative regulation of T cell activation) PMID:26602187; IBA
- CEACAM1 (CEA cell adhesion molecule 1): involved in, IDA PMID:18424730
- CSK (C-terminal Src kinase): involved in, IEA
- CTLA4 (cytotoxic T-lymphocyte associated protein 4): involved in, IDA (part of negative regulation of T cell activation) PMID:11279501; IDA (part of negative regulation of T cell activation) PMID:11279502
- DGKZ (diacylglycerol kinase zeta): involved in, ISS
- DUSP22 (dual specificity phosphatase 22): involved in, IDA PMID:38225265; IEA
- DUSP3 (dual specificity phosphatase 3): involved in, IDA PMID:12447358; IBA
- EZR (ezrin): involved in, IMP (occurs in immunological synapse) PMID:20551903
- FGL1 (fibrinogen like 1): involved in, IDA (part of negative regulation of T cell activation) PMID:40101708
- FYN (FYN proto-oncogene, Src family tyrosine kinase): involved in, IDA PMID:32184441
- GBP1 (guanylate binding protein 1): involved in, IMP (has input LCK; has input LAT) PMID:24337748
- ITPRIPL1 (ITPRIP like 1): involved in, IDA PMID:38614099
- LAG3 (lymphocyte activating 3): involved in, IDA PMID:35761082; IDA PMID:37788323; IDA PMID:40101708; IDA PMID:40592325; 1 more
- LAPTM5 (lysosomal protein transmembrane 5): involved in, IEA; ISS (occurs in spleen) PMID:8661146
- LGALS3 (galectin 3): involved in, ISS PMID:19706535
- LILRB4 (leukocyte immunoglobulin like receptor B4): involved in, IMP PMID:16493035; IDA PMID:22387553
- NCK1 (NCK adaptor protein 1): involved in, IDA PMID:38614099
- PDCD1 (programmed cell death 1): involved in, IDA (part of negative regulation of T cell activation) PMID:26602187; IDA PMID:31754127; IDA PMID:32184441
- PDCD1LG2 (programmed cell death 1 ligand 2): involved in, IDA (part of negative regulation of T cell activation) PMID:11224527; IBA
- PHPT1 (phosphohistidine phosphatase 1): involved in, IMP PMID:18796614
- PRNP (prion protein (Kanno blood group)): involved in, ISS; IEA
- PTPN11 (protein tyrosine phosphatase non-receptor type 11): involved in, IDA PMID:32184441
- PTPN2 (protein tyrosine phosphatase non-receptor type 2): involved in, ISS
- PTPN22 (protein tyrosine phosphatase non-receptor type 22): involved in, IDA PMID:18056643
- PTPRJ (protein tyrosine phosphatase receptor type J): involved in, IMP PMID:11259588; IDA PMID:12913111; IMP PMID:9780142; IEA
- PVRIG (PVR related immunoglobulin domain containing): involved in, IMP PMID:26755705; IEA; IBA
- SH2D1A (SH2 domain containing 1A): involved in, IDA PMID:9774102
- SLA2 (Src like adaptor 2): involved in, IMP PMID:11891219
- THY1 (Thy-1 cell surface antigen): involved in, ISS; IEA
- UBASH3A (ubiquitin associated and SH3 domain containing A): involved in, IBA

GO term: negative regulation of T cell receptor signaling pathway
Any process that stops, prevents, or reduces the frequency, rate or extent of signaling pathways initiated by the cross-linking of an antigen receptor on a T cell.
Identifier: GO:0050860
Synonyms: down regulation of T cell receptor signaling pathway; down-regulation of T cell receptor signaling pathway; downregulation of T cell receptor signaling pathway; negative regulation of T cell receptor signalling pathway; negative regulation of T lymphocyte receptor signaling pathway; negative regulation of T lymphocyte receptor signalling pathway
Parent terms: is a regulation of T cell receptor signaling pathway; is a negative regulation of antigen receptor-mediated signaling pathway
Regulates: negatively regulates T cell receptor signaling pathway
